GO term: translation factor activity, RNA binding
Species: Gallus gallus
Database: Gene Ontology annotations
Description: Functions during translation by binding to RNA during polypeptide synthesis at the ribosome.
Identifier: GO:0008135
Parent terms: is a translation factor activity
Aspect: molecular function
Evidence codes: IBA biological aspect of ancestor; IEA electronic annotation

Genes annotated directly (8):
- CPEB1 (cytoplasmic polyadenylation element binding protein 1): enables, IBA
- CPEB2 (cytoplasmic polyadenylation element binding protein 2): enables, IBA
- CPEB3 (cytoplasmic polyadenylation element binding protein 3): enables, IBA; IEA
- CPEB4 (cytoplasmic polyadenylation element binding protein 4): enables, IBA
- EIF2B3 (eukaryotic translation initiation factor 2B subunit gamma): contributes to, IEA
- EIF4G1 (eukaryotic translation initiation factor 4 gamma 1): enables, IEA
- EIF4G2 (eukaryotic translation initiation factor 4 gamma 2): enables, IEA
- MTIF3 (mitochondrial translational initiation factor 3): enables, IEA
